Organism: Mus musculus
Source: miEAA, miRTarBase mature

microRNAs (1):
mmu-miR-758-3p

microRNA set: Tmx1
